# Odontogenic neoplasm

Organism: Homo sapiens
Source: Human Phenotype Ontology gene annotations

Neoplasm involving odontogenic cells, an odontogenic tumor.

Genes with this phenotype in their diseases (3):
- HSPG2 (heparan sulfate proteoglycan 2): Schwartz-Jampel syndrome (ORPHA:800, occasional)
- OCRL (OCRL inositol polyphosphate-5-phosphatase): Oculocerebrorenal syndrome of Lowe (ORPHA:534, occasional)
- OFD1 (OFD1 centriole and centriolar satellite protein): Orofaciodigital syndrome type 1 (ORPHA:2750, occasional)

Further genes annotated to more specific terms (5):
- APC (APC regulator of Wnt signaling pathway)
- FGF3 (fibroblast growth factor 3)
- PTCH1 (patched 1)
- PTCH2 (patched 2)
- SUFU (SUFU negative regulator of hedgehog signaling)

Identifier: HP:0100612
Synonyms: Odontogenic tumor; Odontogenic tumour
Parent terms: is a Abnormality of the dentition; is a Neoplasm of the oral cavity
Child terms with annotated genes: Odontogenic keratocysts of the jaw (3); Odontoma (2)
